Organism: Homo sapiens
Source: Enrichr library Rummagene transcription factors
Set type: gene sets mined from supplementary tables of open-access papers
Resource: https://rummagene.com/

Genes (41):
- IL21R (interleukin 21 receptor)
- IL7R (interleukin 7 receptor)
- KDM6A (lysine demethylase 6A)
- IRF4 (interferon regulatory factor 4)
- IDH1 (isocitrate dehydrogenase (NADP(+)) 1)
- ITGB3 (integrin subunit beta 3)
- JAK1 (Janus kinase 1)
- IL6ST (interleukin 6 cytokine family signal transducer)
- HSP90AA4P (heat shock protein 90 alpha family class A member 4, pseudogene)
- IL2 (interleukin 2)
- ITGA9 (integrin subunit alpha 9)
- KMT2A (lysine methyltransferase 2A)
- KIT (KIT proto-oncogene, receptor tyrosine kinase)
- KAT6B (lysine acetyltransferase 6B)
- IDH2 (isocitrate dehydrogenase (NADP(+)) 2)
- IGF2R (insulin like growth factor 2 receptor)
- HLF (HLF transcription factor, PAR bZIP family member)
- HSP90AB3P (heat shock protein 90 alpha family class B member 3, pseudogene)
- JUN (Jun proto-oncogene, AP-1 transcription factor subunit)
- HNF1A (HNF1 homeobox A)
- KLF6 (KLF transcription factor 6)
- HRAS (HRas proto-oncogene, GTPase)
- HSP90AA1 (heat shock protein 90 alpha family class A member 1)
- ITGA10 (integrin subunit alpha 10)
- IKBKE (inhibitor of nuclear factor kappa B kinase subunit epsilon)
- IGF2 (insulin like growth factor 2)
- KDR (kinase insert domain receptor)
- JAK3 (Janus kinase 3)
- IKZF1 (IKAROS family zinc finger 1)
- HOOK3 (hook microtubule tethering protein 3)
- HSP90AB1 (heat shock protein 90 alpha family class B member 1)
- JAK2 (Janus kinase 2)
- IRS2 (insulin receptor substrate 2)
- ING4 (inhibitor of growth family member 4)
- IGF1R (insulin like growth factor 1 receptor)
- CILK1 (ciliogenesis associated kinase 1)
- ITGB2 (integrin subunit beta 2)
- KDM5C (lysine demethylase 5C)
- KAT6A (lysine acetyltransferase 6A)
- IKBKB (inhibitor of nuclear factor kappa B kinase subunit beta)
- KEAP1 (kelch like ECH associated protein 1)

Gene set: PMC5347768-oncotarget-07-83270-s002.docx-0-HIF1A HIF1A
Study: PMC5347768
